# SERPINA1

Organism: Homo sapiens
Source: Harmonizome dataset Pathway Commons Protein-Protein Interactions
Set type: interacting protein
Association: protein-protein associations from low-throughput or high-throughput protein-protein interaction data
Measurement: association by data aggregation

serpin peptidase inhibitor, clade A (alpha-1 antiproteinase, antitrypsin), member 1. The protein encoded by this gene is secreted and is a serine protease inhibitor whose targets include elastase, plasmin, thrombin, trypsin, chymotrypsin, and plasminogen activator. Defects in this gene can cause emphysema or liver disease. Several transcript variants encoding the same protein have been found for this gene. [provided by RefSeq, Jul 2008] (NCBI Entrez Gene Database, 5265)

Genes (258):
A1BG, A2M, ACP2, ADAMTS4, ADGRE5, ADNP, AHCYL1, AHCYL2, AHSG, ALB, AMBP, APMAP, APOA1, APOA2, APOA4, APOC1, APOC2, APOC3, APOE, APOM, ASAH1, ASPM, ASPRV1, ATG7, ATP1B3,
ATP5F1C, ATP6AP1, BSG, BTD, BTN2A1, BUB1, BUB1B, C1R, C1S, C3, C4A, C4BPA, C4BPB, C6, C9, CALML3, CALML5, CAND1, CANX, CD109, CD276, CD36, CD44, CD5L, CDSN,
CELA1, CFB, CFH, CLN5, CLPTM1, CLU, COL5A1, COL6A6, COLGALT1, COPG1, CP, CRTAP, CTRB1, CTSD, CTSG, DCAF1, DERL1, DERL2, DERL3, DNAJB6, DNASE2, DPP7, DSC1, DSG1, DSN1,
ECE1, ECHS1, ELANE, EMC1, EPYC, ERCC1, ERCC4, ERLEC1, ERO1A, EYS, F2, F7, FABP5, FBN1, FGA, FGB, FGG, FKBP10, FKBP9, FLG, FN1, FOLR1, GAA, GBA1, GC,
GLMP, GNS, GSDMB, GUSB, HEXA, HNF1A, HNF4A, HP, HRG, HSPA13, HSPB1, HYOU1, IGF2R, IGHA1, IGHG2, IGHM, IGKV1-5, IGLC1, IPO7, ITGA3, ITGA5, ITGAV, ITGB1, ITIH1, ITIH2,
ITIH4, KEAP1, KIAA0753, KIRREL1, KLK13, KLK3, KLK5, KNG1, KNL1, KPNA1, KPNA3, KPNA4, KRT4, L1CAM, LAMA5, LAMC1, LAMP1, LAMP2, LBP, LGALS3BP, LNPEP, LRP1, LUM, M6PR, MAGED1,
MAN2B1, MARCKS, MIS12, MKLN1, MMP11, MMP26, MMP7, MSH2, MYH11, MYO1C, NCAPD3, NCEH1, NCSTN, NDC80, NOMO1, NPC1, NSL1, NUF2, NUP153, NUP210, NUP50, OPTN, OS9, P3H1, P4HA1,
P4HTM, PCYOX1, PGAM5, PIGR, PIGS, PIGT, PLA2G15, PLG, PLOD1, PLOD2, PLOD3, PLXNB2, PMF1, PODXL2, POFUT4, PON1, PPP2R3A, PPT1, PRKCI, PROS1, PRSS1, PRSS2, PRSS3, PRTN3, PSAP,
RANBP9, RANGAP1, RAP2A, RCHY1, S100A8, SAA2, SAA4, SCARB1, SCARB2, SDC2, SEL1L, SERPINB4, SERPINB5, SERPIND1, SETD3, SGSH, SHBG, SIAE, SLC25A13, SLC3A2, SLX4, SLX4IP, SMAD4, SPC24, SPC25,
SPTLC2, SQSTM1, SSR1, STOM, STT3A, STT3B, SUMF1, SUN2, TCF3, TF, TFRC, TGM3, TIMM44, TMX3, TPBG, TPP1, TREML2, TRIM33, TSPEAR, TTR, TUBB, TUBB4A, TXNDC15, UBC, UBE2O,
UBR5, VCP, VKORC1, VPS37C, VTN, VWF, ZWINT, ZYX

Link: http://www.ncbi.nlm.nih.gov/gene/5265
